Set: RNA polymerase II regulatory region sequence-specific DNA binding (GO:0000977)
Species: Danio rerio
Database: FishEnrichr library GO Molecular Function 2018
Set type: genes annotated to a Gene Ontology molecular function

Genes (395):
arid3a, arid3b, atf3, atf4a, atf4b, atf5a, atf5b, bach2a, bach2b, barhl1a, barhl1b, barhl2, batf, batf3, bcl6ab, bcl6b, bhlhe40, bhlhe41, bptf, cdx1b, cdx4, cux1a, cux1b, cux2a, cux2b,
dbpa, dbpb, ddit3, drl, fezf2, fosaa, fosab, fosb, fosl1a, fosl1b, fosl2, foxh1, gata1a, gata1b, gata2a, gata2b, gata3, gata4, gata5, gata6, gb:ai877918, gb:am422109, gcfc2, gfi1b, glis2a,
glis2b, gmeb1, helt, her11, her12, her13, her15, her8a, hey1, hey2, heyl, hhex, hic1l, hlfa, hlfb, hnf1a, hnf1bb, hoxa2b, hoxa3a, hoxa4a, hoxa5a, hoxb3a, hoxb4a, hoxb5a, hoxb5b,
hoxb6a, hoxb6b, hoxb7a, hoxc5a, hoxc6a, hoxc6b, hsf1, hsf2, hsf4, hsf5, irf2bp1, irf2bp2a, irf2bp2b, irf2bpl, jdp2a, jdp2b, jun, junba, junbb, jund, june, kdm6a, kdm6al, kdm6ba, kdm6bb,
klf3, LOC100001242, LOC100001832, LOC100148620, LOC100149352, LOC100150619, LOC100329258, LOC100329723, LOC100330321, LOC100332070, LOC100332458, LOC100332787, LOC100333012, LOC100333031, LOC100534765, LOC100534892, LOC100534908, LOC100535113, LOC100535286, LOC100535385, LOC100536030, LOC100536312, LOC100536348, LOC100536587, LOC100536609,
LOC100536649, LOC100537032, LOC100537377, LOC100537400, LOC100537431, LOC100537572, LOC100537584, LOC100537891, LOC100538179, LOC101882607, LOC101882721, LOC101883087, LOC101883230, LOC101883642, LOC101883936, LOC101884482, LOC101884528, LOC101884850, LOC101885678, LOC101885996, LOC103909914, LOC103911588, LOC103911606, LOC108181150, LOC108183429,
LOC108183430, LOC108184006, LOC557537, LOC569391, LOC571865, LOC572670, lyl1, max, med8, mef2aa, mef2ab, mef2b, mef2ca, mef2cb, mef2d, mespaa, mespab, mespba, mespbb, msgn1, myef2, myf5, myf6, myod1, myog,
myt1a, myt1b, myt1la, nfat5a, nfat5b, nfatc1, nfatc2a, nfatc3a, nfatc3b, nfatc4, nfxl1, nfyc, nhlh2, npas4a, npas4b, nr1d1, nr1d2b, nr1d4a, nr1d4b, nr1h3, nr1h4, nr1h5, nr1i2, nr4a1, nr4a3,
nr6a1a, nr6a1b, nrf1, paxbp1, pcgf5a, pcgf5b, pcgf6, phf12a, phf12b, pparaa, pparab, pparg, prdm11, prdm12b, prdm13, prdm14, prdm1a, prdm1b, prdm1c, prdm2a, prdm2b, prdm4, prdm5, puraa, purab,
purba, purbb, purg, raraa, rarab, rarga, rargb, rel, rela, relb, rfx1a, rfx1b, rfx2, rfx3, rfx4, rfx5, rfx6, si:ch1073-127d16, si:ch211-110e21, si:ch211-130m23, si:ch211-153j24, si:ch211-161m3, si:ch211-162i8, si:ch211-210b2, si:ch211-212k5,
si:ch211-222k6, si:ch211-223a21, si:ch211-226o13, si:ch211-235i11, si:ch211-241e1, si:ch211-276c2, si:ch211-59d15, si:ch73-144d13, si:ch73-221f6, si:ch73-299h12, si:ch73-302a13, si:ch73-367f21, si:ch73-386h18, si:ch73-40a17, si:dkey-15h8, si:dkey-226l10, si:dkey-237m9, si:dkey-23i12, si:dkey-240n22, si:dkey-253d23, si:dkey-256i11, si:dkey-261j4, si:dkey-262g12, si:dkey-30f3, si:dkey-66i24,
si:dkey-77f5, si:dkeyp-104f11, si:dkeyp-2e4, si:dkeyp-35e5, si:dkeyp-53d3, si:rp71-1h20, si:zfos-44a5, srfa, srfb, ssbp2b, ssbp3a, ssbp3b, ssbp4, tal1, tal2, tbpl1, tbpl2, tbx5a, tcf12, tcf3a, tcf3b, tefa, tefb, vdra, vdrb,
wbp2, wbp2nl, wu:fe17e08, yy1a, yy1b, zbtb7b, zc3h4, zfhx3b, zfhx4, zgc:101130, zgc:110158, zgc:110821, zgc:112998, zgc:113119, zgc:113209, zgc:113294, zgc:113295, zgc:113343, zgc:113348, zgc:136308, zgc:153116, zgc:162936, zgc:162948, zgc:162958, zgc:162962,
zgc:162972, zgc:165515, zgc:171551, zgc:171673, zgc:171727, zgc:171901, zgc:172128, zgc:173577, zgc:173624, zgc:173702, zgc:173705, zgc:173714, zgc:173726, zgc:174310, zgc:174314, zgc:174315, zgc:174653, zgc:174696, zgc:174704, zgc:175284, zgc:193790, zgc:194336, zic2a, zic2b, znf1002,
znf1005, znf1008, znf1010, znf1040, znf1041, znf1043, znf1046, znf1053, znf1059, znf1061, znf1064, znf1066, znf1068, znf1069, znf1070, znf1072, znf1073, znf1077, znf1078, znf1079, znf1144, znf1147, znf1153, znf1154, znf1157,
znf1159, znf1160, znf1161, znf1162, znf1168, znf1169, znf1173, znf1177, znf1178, znf1179, znf1181, znf1184, znf1187, znf143b, znf16l, znf407, znf45l, znf971, znf982, znf989
